Set: LINC01201
Species: Homo sapiens
Database: Enrichr library lncHUB lncRNA Co-Expression
Set type: genes whose expression correlates most with the named gene across public RNA-seq samples
Resource: https://amp.pharm.mssm.edu/lnchub/

Genes (100):
- ABCF3 (ATP binding cassette subfamily F member 3)
- AMPD2 (adenosine monophosphate deaminase 2)
- ARHGAP36 (Rho GTPase activating protein 36)
- ARVCF (ARVCF delta catenin family member)
- B3GNT4 (UDP-GlcNAc:betaGal beta-1,3-N-acetylglucosaminyltransferase 4)
- CAMK2B (calcium/calmodulin dependent protein kinase II beta)
- CAV3 (caveolin 3)
- CCDC181 (coiled-coil domain containing 181)
- CDK5R2 (cyclin dependent kinase 5 regulatory subunit 2)
- CELF3 (CUGBP Elav-like family member 3)
- CELF4 (CUGBP Elav-like family member 4)
- CHRNA3 (cholinergic receptor nicotinic alpha 3 subunit)
- CHRNB4 (cholinergic receptor nicotinic beta 4 subunit)
- CHRND (cholinergic receptor nicotinic delta subunit)
- CHRNG (cholinergic receptor nicotinic gamma subunit)
- CHST7 (carbohydrate sulfotransferase 7)
- COLQ (collagen like tail subunit of asymmetric acetylcholinesterase)
- CPNE9 (copine family member 9)
- CPT1C (carnitine palmitoyltransferase 1C)
- CSRNP3 (cysteine and serine rich nuclear protein 3)
- CTIF (cap binding complex dependent translation initiation factor)
- DIABLO (diablo IAP-binding mitochondrial protein)
- DLX1 (distal-less homeobox 1)
- DLX2 (distal-less homeobox 2)
- DRD2 (dopamine receptor D2)
- DUSP26 (dual specificity phosphatase 26)
- EBF3 (EBF transcription factor 3)
- FAIM2 (Fas apoptotic inhibitory molecule 2)
- FAM163A (family with sequence similarity 163 member A)
- FBXO10 (F-box protein 10)
- FNDC5 (fibronectin type III domain containing 5)
- GCGR (glucagon receptor)
- GJD4 (gap junction protein delta 4)
- GLRA1 (glycine receptor alpha 1)
- GLTPD2 (glycolipid transfer protein domain containing 2)
- GPX7 (glutathione peroxidase 7)
- HAND2 (heart and neural crest derivatives expressed 2)
- HAPLN4 (hyaluronan and proteoglycan link protein 4)
- HCN4 (hyperpolarization activated cyclic nucleotide gated potassium channel 4)
- HLX (H2.0 like homeobox)
- HTATSF1 (HIV-1 Tat specific factor 1)
- IGDCC3 (immunoglobulin superfamily DCC subclass member 3)
- INSM1 (INSM transcriptional repressor 1)
- INSRR (insulin receptor related receptor)
- KCNG4 (potassium voltage-gated channel modifier subfamily G member 4)
- KCNQ2 (potassium voltage-gated channel subfamily Q member 2)
- KIAA1614 (KIAA1614)
- LHX8 (LIM homeobox 8)
- MAGEE2 (MAGE family member E2)
- MAP6 (microtubule associated protein 6)
- MCCD1 (mitochondrial coiled-coil domain 1)
- MEOX2 (mesenchyme homeobox 2)
- MINAR2 (membrane integral NOTCH2 associated receptor 2)
- MXD4 (MAX dimerization protein 4)
- MYH3 (myosin heavy chain 3)
- MYH4 (myosin heavy chain 4)
- MYL11 (myosin light chain 11)
- MYL4 (myosin light chain 4)
- MYMK (myomaker, myoblast fusion factor)
- MYOG (myogenin)
- NEUROD4 (neuronal differentiation 4)
- NT5DC2 (5'-nucleotidase domain containing 2)
- NTRK1 (neurotrophic receptor tyrosine kinase 1)
- OR3A2 (olfactory receptor family 3 subfamily A member 2)
- PAK3 (p21 (RAC1) activated kinase 3)
- PHOX2A (paired like homeobox 2A)
- PKD1 (polycystin 1, transient receptor potential channel interacting)
- RAB3C (RAB3C, member RAS oncogene family)
- RALYL (RALY RNA binding protein like)
- RAPSN (receptor associated protein of the synapse)
- RASL11B (RAS like family 11 member B)
- RESP18 (regulated endocrine specific protein 18)
- RFX6 (regulatory factor X6)
- RIMBP2 (RIMS binding protein 2)
- RUNDC3A (RUN domain containing 3A)
- SAMD11 (sterile alpha motif domain containing 11)
- SCN3B (sodium voltage-gated channel beta subunit 3)
- SCX (scleraxis bHLH transcription factor)
- SEMA6C (semaphorin 6C)
- SHC1 (SHC adaptor protein 1)
- SHF (Src homology 2 domain containing F)
- SLC22A25 (solute carrier family 22 member 25)
- SLC29A4 (solute carrier family 29 member 4)
- SNPH (syntaphilin)
- SOX11 (SRY-box transcription factor 11)
- STX1A (syntaxin 1A)
- SYT2 (synaptotagmin 2)
- TAGLN3 (transgelin 3)
- TCEAL7 (transcription elongation factor A like 7)
- TLX2 (T cell leukemia homeobox 2)
- TMEM86B (transmembrane protein 86B)
- TMPO (thymopoietin)
- TRIL (TLR4 interactor with leucine rich repeats)
- TRIM73 (tripartite motif containing 73)
- TRIM74 (tripartite motif containing 74)
- TRO (trophinin)
- TSPYL2 (TSPY like 2)
- VWA5B2 (von Willebrand factor A domain containing 5B2)
- ZCCHC18 (zinc finger CCHC-type containing 18)
- ZNF540 (zinc finger protein 540)
